regulation of neutrophil chemotaxis
Bos taurus, Gene Ontology annotations

Any process that modulates the frequency, rate, or extent of neutrophil chemotaxis. Neutrophil chemotaxis is the directed movement of a neutrophil cell, the most numerous polymorphonuclear leukocyte found in the blood, in response to an external stimulus, usually an infection or wounding.

Identifier: GO:0090022
Parent terms: is a regulation of granulocyte chemotaxis; is a regulation of neutrophil migration
Regulates: regulates neutrophil chemotaxis
Child terms with annotated genes: positive regulation of neutrophil chemotaxis (8); negative regulation of neutrophil chemotaxis (1)
Aspect: biological process
Evidence codes: IEA electronic annotation; ISS sequence or structural similarity

Genes annotated directly (2):
- BST1 (bone marrow stromal cell antigen 1): involved in, IEA
- MPP1 (MAGUK p55 scaffold protein 1): involved in, ISS

Further genes annotated to more specific terms (9):
- C1QBP (complement C1q binding protein)
- CD74 (CD74 molecule)
- DNM1L (dynamin 1 like)
- IL23A (interleukin 23 subunit alpha)
- MCU (mitochondrial calcium uniporter)
- NCKAP1L (NCK associated protein 1 like)
- RAC1 (Rac family small GTPase 1)
- RIPOR2 (RHO family interacting cell polarization regulator 2)
- TMSB4 (thymosin beta-4-like)
